Relations of Homo sapiens POLR3B in MSigDB transcription factor motif sets, through Pathway Commons

POLR3B has its expression controlled by POU3F2.